Organism: Homo sapiens
Source: ChEA3 tissue library, fibroblast
Content: genes co-expressed with the factor in samples of this tissue

Co-expressed genes (300):
DUSP13B, CHRNA1, RP1-302G2.5, CDH15, PADI2, TNNI1, MYBPH, PRKAG3, KLHL41, FNDC5, MYL4, MYMK, HJV, ARPP21, UTS2R, TNNT2, STAC3, RP5-831C21.1, CAV3, CELA3A, CHRNG, ACTN2, SHD, ACTC1, RXRG,
CHRND, UNC45B, KREMEN2, CACNG1, SMYD1, PITX3, KLHL40, ADGRA1, HRC, IGSF22, NEB, MYL11, MYBPC2, TMEM72, DES, CKM, C1orf105, DBH, LDC1P, RP11-799D4.1, PRR32, CACNA1S, ASH2LP1, KLK4, CHRM4,
TAS1R1, TNNC1, MYH8, MYOD1, ADGRG5, RYR1, LRRC14B, LRRC30, TSPAN33, STYXL2, KRTAP16-1, ITGA7, F13A1, NPNT, TNNT3, RPL7P3, DOK7, VGLL2, PRRT4, IGKV1D-22, TRIM51G, TNNT1, TTN, MAPK15, OR2T10,
KCNQ4, IGKV2-23, MYH3, KRT40, SGCA, PGBD5, RP11-197O8.1, IL21R, NES, SYNPO2L, DOCK9, JAG2, RASSF4, HEYL, IGLV1-44, CHRNB1, KCNN3, ALPK3, ABLIM2, RNF126P1, SLC12A7, RETNLB, CA7, SMPX, TNNC2,
MYCL, SEMA3G, PBXIP1, PTPN5, WNT9A, ASB2, OTOF, RAB15, RBFOX1, MEGF10, P2RX6, IL6RP1, PRSS50, HES6, SCN5A, DAG1, ZNF705G, RAPSN, MSTN, CLSTN2, IGHV1OR15-1, RP11-294C11.4, BIN1, MEF2D, CDK18,
APOBEC2, CBFA2T3, KCNQ1, IGKV2D-24, PLXNA1, GPR153, CRACR2B, IGKV2D-23, COX6A2, FOXO6, PALMD, SCN4A, DLL1, AMPD1, NOTCH3, C1QTNF3, FOXJ1, PPFIA4, FBXO10, WNT10A, LAMA5, SSTR5, ADAM11, CLCN5, MDK,
MUSK, BCR, CASQ2, TRIM75, FGF11, NBEAL2, RTN2, KIF26A, FOXO4, FEV, CHST8, CCER2, SLC8A3, TBC1D16, N4BP3, POU4F3, LRP4, GFI1, TTC9, BHLHE23, ESPN, SLC44A2, CLLU1-AS1, PNMA8A, MID1IP1,
KRT8P27, NOTCH1, CKB, FGFR4, TRIM28, ATOH1, SFRP5, DGKZ, ZSCAN10, SORBS1, PDZD4, DNMT3B, CH507-42P11.8, GSE1, ARHGAP45, MKNK2, SBK2, HTRA3, CCL1, KSR1, ARHGAP4, SCGB1C1, SLC29A1, CBS, ADGRB1,
RCOR2, CH17-248H7.2, PPP1R1A, PRSS46P, FASN, PTPRU, PACSIN1, MDN1, PPP1R16B, PCSK9, WSCD1, IL34, CEP170B, HSD11B2, RBM38, CD7, RAPGEF1, PIPOX, BEND4, NGFR, USP9X, KRT17P4, CBLC, VASH2, GYS1,
PRUNE2, KCNG3, SEMA6C, MYOM3, NECTIN1, DBNDD1, RP11-70K10.2, RRAD, RALGDS, MRAP2, FOXD3, DYSF, SLC7A4, KRTAP3-2, CACNA1H, TRIM71, TUBB2B, CHD4, FRAS1, CELSR1, MYCN, SCT, IGKV1-22, EEF2, DOCK6,
BAHD1, BCL2L11, TRPC5OS, RCC2, CBX2, PEX5, SREBF2, SLC6A17, TMEM125, GCN1, LBX1, IGSF9B, TAFA4, KLHL31, OBSL1, C2CD4C, JARID2, RHPN1, CCDC88C, TCHH, TPPP3, WNK2, LRP5, LIN28A, ATP2A1,
SRPK3, GATM, RIMS4, AFDN, ST8SIA5, B4GALNT3, APP, AGAP1, NFE2L1, PNMA3, TCF3, TENT5B, RNF44, FGF19, CRYGFP, SEMA6A, PALD1, MYH2, CORO7-PAM16, FAM89B, UPF1, LTBP3, CELSR3, FOXO1, RAC3

Transcription factor: SOX8 (SRY-box transcription factor 8)
